Organism: Mus musculus
Source: MSigDB 2026.2.Mm, Mammalian Phenotype Ontology

Members (37):
Aqp11, Arhgap35, Bcl2, Bdkrb2, Bicc1, Cdkn2c, Cep290, Chrna3, Crim1, Cys1, Dzip1l, Fryl, Gdnf, Glis2, Glis3, Gpc3, Inpp5e, Invs, Mafb, Mks1, Nek1, Nek8, Nphs1, Ovol1, Pcnt,
Pde1a, Pkd1, Pkd2, Ptgs2, Sdccag8, Slc2a9, Tmem218, Tns1, Uox, Vhl, Wt1, Wwtr1

Gene list: MP_KIDNEY_CORTEX_CYST
presence of one or more abnormal membranous sacs in the kidney cortex
Exact source: MP:0000522
